Gene set: DG(18:1(11Z)/20:5(5Z,8Z,11Z,14Z,17Z)/0:0)
Species: Homo sapiens
Database: Harmonizome dataset HMDB Metabolites of Enzymes
Link: http://www.hmdb.ca/metabolites/HMDB07201
Set type: metabolite
Association: protein-metabolite associations by manual literature curation
Measurement: association by literature curation

Genes (120):
- AGK (acylglycerol kinase)
- AKAP13 (A-kinase anchoring protein 13)
- ARAF (A-Raf proto-oncogene, serine/threonine kinase)
- ARHGAP29 (Rho GTPase activating protein 29)
- ARHGAP45 (Rho GTPase activating protein 45)
- ARHGEF2 (Rho/Rac guanine nucleotide exchange factor 2)
- ARHGEF28 (Rho guanine nucleotide exchange factor 28)
- AWAT1 (acyl-CoA wax alcohol acyltransferase 1)
- AWAT2 (acyl-CoA wax alcohol acyltransferase 2)
- BRAF (B-Raf proto-oncogene, serine/threonine kinase)
- CDC42BPA (CDC42 binding protein kinase alpha)
- CDC42BPB (CDC42 binding protein kinase beta)
- CDC42BPG (CDC42 binding protein kinase gamma)
- CDIPT (CDP-diacylglycerol--inositol 3-phosphatidyltransferase)
- CDS1 (CDP-diacylglycerol synthase 1)
- CDS2 (CDP-diacylglycerol synthase 2)
- CEL (carboxyl ester lipase)
- CHN1 (chimerin 1)
- CHN2 (chimerin 2)
- CHPT1 (choline phosphotransferase 1)
- CIT (citron rho-interacting serine/threonine kinase)
- DAGLA (diacylglycerol lipase alpha)
- DAGLB (diacylglycerol lipase beta)
- DEF8 (differentially expressed in FDCP 8 homolog)
- DGAT1 (diacylglycerol O-acyltransferase 1)
- DGAT2 (diacylglycerol O-acyltransferase 2)
- DGAT2L6 (diacylglycerol O-acyltransferase 2 like 6)
- DGKA (diacylglycerol kinase alpha)
- DGKB (diacylglycerol kinase beta)
- DGKD (diacylglycerol kinase delta)
- DGKE (diacylglycerol kinase epsilon)
- DGKG (diacylglycerol kinase gamma)
- DGKH (diacylglycerol kinase eta)
- DGKI (diacylglycerol kinase iota)
- DGKK (diacylglycerol kinase kappa)
- DGKQ (diacylglycerol kinase theta)
- DGKZ (diacylglycerol kinase zeta)
- GAL3ST1 (galactose-3-O-sulfotransferase 1)
- GMIP (GEM interacting protein)
- KSR1 (kinase suppressor of ras 1)
- KSR2 (kinase suppressor of ras 2)
- LIPC (lipase C, hepatic type)
- LIPE (lipase E, hormone sensitive type)
- LIPF (lipase F, gastric type)
- LIPG (lipase G, endothelial type)
- LPL (lipoprotein lipase)
- MOGAT1 (monoacylglycerol O-acyltransferase 1)
- MOGAT2 (monoacylglycerol O-acyltransferase 2)
- MOGAT3 (monoacylglycerol O-acyltransferase 3)
- MYO9A (myosin IXA)
- MYO9B (myosin IXB)
- PCYT1A (phosphate cytidylyltransferase 1A, choline)
- PDZD8 (PDZ domain containing 8)
- PGS1 (phosphatidylglycerophosphate synthase 1)
- PITPNM1 (phosphatidylinositol transfer protein membrane associated 1)
- PLCB1 (phospholipase C beta 1)
- PLCB2 (phospholipase C beta 2)
- PLCB3 (phospholipase C beta 3)
- PLCB4 (phospholipase C beta 4)
- PLCD1 (phospholipase C delta 1)
- PLCD3 (phospholipase C delta 3)
- PLCD4 (phospholipase C delta 4)
- PLCE1 (phospholipase C epsilon 1)
- PLCG1 (phospholipase C gamma 1)
- PLCG2 (phospholipase C gamma 2)
- PLCH1 (phospholipase C eta 1)
- PLCH2 (phospholipase C eta 2)
- PLCZ1 (phospholipase C zeta 1)
- PLEKHM1 (pleckstrin homology and RUN domain containing M1)
- PLEKHM1P1 (pleckstrin homology and RUN domain containing M1 pseudogene 1)
- PLEKHM3 (pleckstrin homology domain containing M3)
- PLPP1 (phospholipid phosphatase 1)
- PLPP2 (phospholipid phosphatase 2)
- PLPP3 (phospholipid phosphatase 3)
- PNLIP (pancreatic lipase)
- PNLIPRP1 (pancreatic lipase related protein 1)
- PNLIPRP2 (pancreatic lipase related protein 2 (gene/pseudogene))
- PNLIPRP3 (pancreatic lipase related protein 3)
- PNPLA2 (patatin like domain 2, triacylglycerol lipase)
- PNPLA3 (patatin like domain 3, 1-acylglycerol-3-phosphate O-acyltransferase)
- PNPLA4 (patatin like domain 4, phospholipase and triacylglycerol lipase)
- PRKCA (protein kinase C alpha)
- PRKCB (protein kinase C beta)
- PRKCD (protein kinase C delta)
- PRKCE (protein kinase C epsilon)
- PRKCG (protein kinase C gamma)
- PRKCH (protein kinase C eta)
- PRKCI (protein kinase C iota)
- PRKCQ (protein kinase C theta)
- PRKCZ (protein kinase C zeta)
- PRKD1 (protein kinase D1)
- PRKD2 (protein kinase D2)
- PRKD3 (protein kinase D3)
- RACGAP1 (Rac GTPase activating protein 1)
- RAF1 (Raf-1 proto-oncogene, serine/threonine kinase)
- RAPGEF2 (Rap guanine nucleotide exchange factor 2)
- RASGRP1 (RAS guanyl releasing protein 1)
- RASGRP2 (RAS guanyl releasing protein 2)
- RASGRP3 (RAS guanyl releasing protein 3)
- RASGRP4 (RAS guanyl releasing protein 4)
- RASSF1 (Ras association domain family member 1)
- RASSF5 (Ras association domain family member 5)
- ROCK1 (Rho associated coiled-coil containing protein kinase 1)
- ROCK2 (Rho associated coiled-coil containing protein kinase 2)
- SGMS1 (sphingomyelin synthase 1)
- SGMS2 (sphingomyelin synthase 2)
- SNTG1 (syntrophin gamma 1)
- STAC (SH3 and cysteine rich domain)
- STAC2 (SH3 and cysteine rich domain 2)
- STAC3 (SH3 and cysteine rich domain 3)
- TNS2 (tensin 2)
- TRPC3 (transient receptor potential cation channel subfamily C member 3)
- TRPC6 (transient receptor potential cation channel subfamily C member 6)
- TRPC7 (transient receptor potential cation channel subfamily C member 7)
- UNC13A (unc-13 homolog A)
- UNC13B (unc-13 homolog B)
- UNC13C (unc-13 homolog C)
- VAV1 (vav guanine nucleotide exchange factor 1)
- VAV2 (vav guanine nucleotide exchange factor 2)
- VAV3 (vav guanine nucleotide exchange factor 3)
